GO0032391 photoreceptor connecting cilium
Homo sapiens, miEAA, miRWalk GO mature

microRNAs (14):
- hsa-miR-1-3p
- hsa-miR-103a-3p
- hsa-miR-10a-5p
- hsa-miR-128-3p
- hsa-miR-16-5p
- hsa-miR-17-5p
- hsa-miR-21-5p
- hsa-miR-24-3p
- hsa-miR-335-5p
- hsa-miR-877-5p
- hsa-miR-92a-3p
- hsa-miR-93-3p
- hsa-miR-93-5p
- hsa-miR-98-5p
